Organism: Homo sapiens
Source: ChEA3 tissue library, brain
Content: genes co-expressed with the factor in samples of this tissue

Co-expressed genes (300):
EIF4BP4, COX6CP8, KCNA10, MRGPRD, MCF2, KIAA0408, DRP2, MRPS35P3, PSMD6, RBM17P2, ZMYND19P1, NDUFB10P2, ZNF33B, ZNF333, C1orf105, RANP4, LTN1, PEX11B, DDX50P2, CT476828.20, METTL21EP, IDO1, BMS1P2, ACVR2A, RP11-1084A12.1,
RP11-75A9.3, C8orf44-SGK3, SHOC1, TPTE2P1, CCP110, NDUFA5P5, SEMA4A, AL135791.1, AADAC, PAX4, FCGR2B, RP11-506H20.2, SLC23A1, SIGLEC9, PTGES3L-AARSD1, HNRNPA1P16, NDUFA5P11, ZNF248, MTCYBP13, FBXO46, UBQLN4P1, RP11-123C21.2, ZNF785, MSTN, SPDYE16,
CHP2, AC118758.1, ASZ1, TARBP1, ST7, CDK12, RP11-21G15.1, ACER1, UGT1A1, CPN2, AL590762.6, EIF1AY, CYP4A22, SGK2, RP11-157L3.11, KRABD2, AC109638.1, RP11-756A22.7, DELEC1, DDX43P2, RPL23AP35, DUX4L33, BSNDP3, CFHR3, TASP1,
EZH2P1, CASP10, ZNF772, LRRC10, KCNK2, CENPBD1P, KRT71, PPP4R3A, KRT8P35, GPATCH11P1, DDX50P1, SESTD1, RP1-76C18.1, FMO5, ARFGAP2, RP11-797J4.1, ZNF844, TASL, STAG3L1, CDH16, EFCAB6, TDRD1, PEX3, RP11-484L7.2, VASH2,
ZNF812P, SLC2A5, TMEM184A, GPX6, GALR1, STAG3L3, RP11-719L21.1, TUFMP1, HSF2, ARHGAP15, PRKAR2A, RP11-568K15.1, RP11-365F18.3, LPAL2, VN1R2, NKAIN1, PTCHD3, ITGAL, PRDM7, NEK1, CLEC4C, ZNF117, MUC15, VPS13B, DSG3,
NOXRED1, C4orf17, AC156455.2, TNIP3, SYT3, MMP7, RP11-244E17.1, MMRN2, TOGARAM2, RP11-274B21.3, GPR132, BTRC, GBP6, PYGO1, TAOK3, DYNAP, TPTE2P2, WNT9B, GBP4, RP11-355I22.8, NYAP2, AC004076.7, PLN, BNIPL, ATP6V1G1P2,
SLC13A4, AC007326.1, RINL, RSU1P2, SACK1F, ADRB3, CDC14B, AP006285.1, AP006285.2, SLC22A16, ANKRD36C, NIBAN3, KAT6B, RP11-235E17.2, ADH4, ZNF665, SMIM31, POTEH, ACOT8, AC007040.11, ZNF552, CLDN10, HTRA4, SIGLEC8, CH17-472G23.2,
SLC37A2, AC016712.1, IARS2P1, FBXO7, SIGLEC10, EYS, NOS1, DLG3, RPH3AL, ZNF140, DAOA, CEPT1, RPL23AP66, ESYT3, ASPA, CASQ2, NSUN6, UNG, INTU, UPF3B, SYCP2, AGBL4, TOX3, TANGO6, CFAP69,
AMD1P4, TNFRSF9, KLRK1, UBTFL11, RASSF6, KLK11, ZNF383, LRRC2, HCAR1, LASP1NB, AGMAT, LYL1, AC013474.4, CCDC28A, PRORSD1P, OTUD4, AARSD1, SERPINB1, TRAK1, TRAPPC3L, EFCAB12, CTC-281F24.3, ABO, NXNL2, LYPD5,
GJD4, RP11-467J12.4, TERB2, MRPS22, PATE4, TMEM236, LRRC37A7P, FCAR, GGT6, TMEM105, ASXL3, PTGIR, NOX5, KCNE1, SH2D3A, ANKRD44, UGT2A1, RP11-10O17.1, MAU2, TIMM17B, AMY2B, PRRG4, DNAAF1, CAPZA2, KIR3DX1,
SOX6, PNLIPRP1, KCNE4, TMEM154, HPSE, SLAMF6, AFG2B, TMEM45B, RBM6, PTGR3, FLOT1, SLITRK6, KCNA7, ZCWPW2, COX18, APOC1P1, CYP4B1, BZW1P1, TMC4, RP11-527L4.9, MRPS31P5, RP11-274B21.2, RP11-537I16.2, CA6, SLC16A10,
FCRL5, IQCH, CEACAM8, HELB, CYP3A5, MAS1, CLEC7A, ADGRD2, ZNF134, SLC30A8, FAM169BP, AL136097.1, FOXL2NB, MOCOS, LRRIQ1, CYP2B6, ZNF684, MYO9B, NCKAP1L, BMS1P1, CYSLTR1, SLC6A4, ANGPT4, GPLD1, ZSCAN31

Transcription factor: ZNF563 (zinc finger protein 563)
